Organism: Homo sapiens
Source: ChEA3 tissue library, ovary
Content: genes co-expressed with the factor in samples of this tissue

Co-expressed genes (300):
ADGRG2, GAGE12C, GAGE12D, ACKR3, TULP3P1, TMEM221, RPL21P109, BMPR1B, ING4, LAMP5, DEFB105A, PHOX2A, LYPD1, RP11-548K12.13, FZD10, KDM5A, AMOT, TSC22D1, ATF7IP, CSRNP3, GRIN2A, HPSE2, MKX, NELL1, LRP6,
KLHL14, STON1, APLF, TET1, RPL35P5, SLC26A7, MEX3A, FGF17, PHB2, RPL35AP31, CXXC5, MFAP2, ARNT2, FZD3, EMX2, BICD1, VANGL2, OLIG3, XXBAC-BPG32J3.20, RASSF10, KLF12, AXIN2, ZHX2, PAIP2B, PLEKHG4B,
WNT10A, ZNF512, LRRTM1, KDM5B, PCMTD2, PNMA8A, SOX17, KMT2E, PLXNA4, NR2F6, DNMT3A, CDKL4, ZNF853, TSPYL3, GRID2, RNF43, LRIG3, RFX3, KAT6B, MMP23A, LRP4, CRYGEP, ERC1, KIAA1217, PTGDS,
KALRN, PLXNB1, PLEKHG1, CHD6, NTRK2, LCN8, TIA1, IGKV2OR2-10, TMEM119, ROR1, TRO, FGD4, TNFRSF19, ERBB4, FAM43A, IGFBP2, ZNF709, FAM181A, SEMA5B, RAP2A, SPTB, IFT172, MAML3, HOMER2, COL9A1,
MSANTD3-TMEFF1, SPAST, PTH2R, ZNF559, NTF3, FMOD, SYT11, ARID2, EMID1, PRR4, TENM4, FARP1, BUD31P2, LRATD1, LRRN2, SEMA6D, DNAH7, FBN3, PLTP, COL9A2, AEBP2, OR4G3P, FILIP1, CTTNBP2, TGIF2,
EPM2AIP1, CTNNA2, SYNDIG1, RIMBP3B, UNC5B, GAGE2A, C2CD5, CTNNB1, ZNF124, SLCO1A2, ZNF254, VENTXP5, GAL3ST3, ZNF93, PTPRT, TCF4, SCG5, RP11-1198D22.1, ZSCAN18, ZNF844, LARGE2, SPOCK3, TSPAN7, KIDINS220, KIF1A,
HMCN1, TEKT4P2, CYYR1, CEP68, RP11-554D14.2, RP11-275A14.1, DHX57, ITM2C, PLCL1, ECRG4, PCDHB11, RP11-124L9.1, KIF5C, CDK14, ZNF770, SPEF2, KANSL1L, SRGAP3, ZNF43, SCNN1A, ZNF525, CBX2, THADA, MAGED2, SINHCAF,
OR3A2, EXOC4, ZFP36L2, ALK, TEAD2, DDR1, ZNF148, TMEM132B, DPP10, CRTC1, PKP2, UNC5D, FGFRL1, CCDC146, SLC6A13, NEO1, ZNF728, SRSF1P1, DTNA, ZNF503, ZNF626, PAX8, DGKK, ALMS1, CHERP,
CREB1, ZNF394, LHX1, NEK11, PARP8, PLAG1, ALG10, CHD4, TAS2R38, ADGRL3, ADNP, VGLL4, RAB11FIP2, CFAP47, AFAP1L2, CLDN5, EPS8L1, FERRY3, BCL9, NDUFB7, STRBP, TSHZ2, PAPOLG, ZNF627, SOS1,
DDAH2, ITIH5, WFDC2, TCP11L2, MBD5, SPAG11B, CBY2, ZMYM2, TAS2R14, WDR74, CST5, CPXM1, IQGAP2, HMGN1P17, WDR72, ASTN1, ZNF595, SMARCE1P2, FGF3, PDYN, NSG1, ALPL, RP11-554D14.4, RICTOR, ZNF680,
PTBP1P, ST6GALNAC2, MTCL2, USP17L9P, KIF1B, PUM2, ZNF260, NCOA2, SLC45A4, CLDN3, FOXJ1, CACNA2D2, SSBP2, IRF2BPL, AHDC1, PLCB1, METTL24, PLCG2, STK38L, TIAM1, BTG2, SEMA4C, SLC44A2, ANO2, ZNF91,
SCN1A, ZMYM4, RALGAPB, ATAD2B, CLDN4, NECTIN3, SLC35E2B, DNAH14, GTF2I, ZNF253, TMEM67, ZNF638, SMARCC1, SPON1, FBXO21, RAB11B, SLC35H1, CDC14A, AGBL5, NCK2, COL13A1, LAMB2, BIRC6, LA16C-3G11.7, EMBP1

Transcription factor: DACH1 (dachshund family transcription factor 1)
